chemical compound accumulation: decreased ((R)-phenylacetylcarbinol)
Saccharomyces cerevisiae S288C, Saccharomyces Genome Database phenotype annotations

Parent terms: is a chemical compound accumulation: decreased

Genes whose perturbation gives this phenotype (1):
- ADH1 (alcohol dehydrogenase ADH1): null, classical genetics PMID:31733223
